# Neoblasts, Brain

Organism: Planaria
Source: singleCellBase
Tissue: Brain

Markers, PMID 32461609 (1):
ACTB

Subtypes: Gamma neoblasts
Papers: Genome and single-cell RNA-sequencing of the earthworm Eisenia andrei identifies cellular mechanisms underlying regeneration
